# Mitogen-activated Protein Kinase Kinase Kinase Binding (GO:0031435)

Organism: Homo sapiens
Source: Enrichr library GO Molecular Function 2026
Set type: genes annotated to a Gene Ontology molecular function
Resource: http://www.geneontology.org/

Genes (10):
DAB2IP, DUSP19, MAP3K11, MAP4K2, MARVELD3, PPEF2, ROR2, SASH1, STK38, TCF3
